CTCF (CCCTC-binding factor) (part 1 of 18)
Homo sapiens, GTRD 20.06

Method: at least one ChIP-seq meta-cluster of the factor in the promoter, -1000 to +100 bp from the transcription start site

Bound genes (43408):
5S_rRNA, 7SK, A1BG, A1BG-AS1, A1CF, A2M, A2M-AS1, A2ML1, A2MP1, A3GALT2, A4GALT, A4GNT, AAAS, AACS, AACSP1, AADACL3, AADACL4, AADACP1, AADAT, AAGAB, AAK1, AAMDC, AAMP, AANAT, AAR2,
AARD, AARS1, AARS2, AARSD1, AARSD1P1, AASDH, AASDHPPT, AASS, AATBC, AATF, ABALON, ABAT, ABCA1, ABCA10, ABCA11P, ABCA12, ABCA13, ABCA15P, ABCA17P, ABCA2, ABCA3, ABCA4, ABCA5, ABCA6, ABCA7,
ABCA8, ABCA9, ABCA9-AS1, ABCB1, ABCB10, ABCB11, ABCB4, ABCB5, ABCB6, ABCB7, ABCB8, ABCB9, ABCC1, ABCC10, ABCC11, ABCC12, ABCC13, ABCC2, ABCC3, ABCC4, ABCC5, ABCC5-AS1, ABCC8, ABCC9, ABCD1,
ABCD2, ABCD3, ABCD4, ABCE1, ABCE1P1, ABCF1, ABCF2, ABCF2P1, ABCF2P2, ABCF3, ABCG1, ABCG2, ABCG4, ABCG5, ABCG8, ABHD1, ABHD10, ABHD11, ABHD12, ABHD12B, ABHD13, ABHD14A, ABHD14A-ACY1, ABHD14B, ABHD15,
ABHD16A, ABHD16B, ABHD17A, ABHD17B, ABHD17C, ABHD18, ABHD2, ABHD3, ABHD4, ABHD5, ABHD6, ABHD8, ABI1, ABI2, ABI3, ABI3BP, ABITRAM, ABL1, ABL2, ABLIM1, ABLIM2, ABLIM3, ABO, ABR, ABRA,
ABRACL, ABRAXAS1, ABRAXAS1P1, ABRAXAS2, ABT1, ABTB1, ABTB2, ABTB3, AC000035.1, AC000041.2, AC000058.1, AC000067.1, AC000068.2, AC000068.3, AC000120.1, AC000372.1, AC000403.1, AC001226.1, AC002059.1, AC002064.1, AC002064.2, AC002091.1, AC002094.4, AC002101.1, AC002128.1,
AC002128.2, AC002310.2, AC002310.4, AC002347.2, AC002368.1, AC002375.1, AC002384.1, AC002386.1, AC002398.2, AC002401.1, AC002401.4, AC002428.1, AC002428.2, AC002456.1, AC002465.1, AC002470.1, AC002472.1, AC002480.1, AC002480.4, AC002511.1, AC002511.2, AC002519.1, AC002550.2, AC002551.1, AC002553.1,
AC002553.2, AC002558.2, AC002558.3, AC002563.1, AC003009.1, AC003043.1, AC003070.1, AC003092.1, AC003092.2, AC003101.2, AC003102.1, AC003659.1, AC003681.1, AC003688.2, AC003965.2, AC003973.1, AC003982.1, AC003986.1, AC003986.2, AC003986.3, AC003988.1, AC003991.1, AC004014.1, AC004023.1, AC004052.1,
AC004053.1, AC004054.1, AC004063.1, AC004067.1, AC004069.1, AC004080.1, AC004080.2, AC004080.4, AC004148.1, AC004156.1, AC004160.1, AC004217.1, AC004223.4, AC004231.3, AC004232.1, AC004233.1, AC004233.2, AC004233.3, AC004241.2, AC004241.3, AC004241.4, AC004253.2, AC004257.1, AC004263.1, AC004448.1,
AC004449.1, AC004461.2, AC004466.2, AC004466.3, AC004471.1, AC004477.3, AC004492.1, AC004494.1, AC004520.1, AC004522.3, AC004528.1, AC004528.2, AC004542.1, AC004542.2, AC004543.1, AC004584.1, AC004584.3, AC004594.1, AC004597.1, AC004637.1, AC004656.1, AC004691.1, AC004706.1, AC004754.1, AC004771.2,
AC004771.3, AC004771.4, AC004775.1, AC004801.3, AC004801.5, AC004803.1, AC004817.1, AC004817.2, AC004817.3, AC004825.2, AC004828.1, AC004830.2, AC004832.4, AC004837.2, AC004837.3, AC004839.2, AC004852.2, AC004854.2, AC004869.2, AC004870.2, AC004870.4, AC004875.1, AC004877.1, AC004882.2, AC004895.1,
AC004908.2, AC004908.3, AC004917.1, AC004918.1, AC004918.4, AC004930.1, AC004943.1, AC004943.3, AC004944.1, AC004946.1, AC004948.1, AC004975.2, AC005005.3, AC005005.4, AC005008.2, AC005009.1, AC005013.1, AC005014.2, AC005019.2, AC005021.1, AC005034.2, AC005034.3, AC005034.5, AC005041.3, AC005042.2,
AC005046.1, AC005070.3, AC005082.1, AC005086.2, AC005089.1, AC005096.1, AC005100.1, AC005104.1, AC005144.1, AC005154.3, AC005154.4, AC005162.2, AC005180.1, AC005197.1, AC005224.1, AC005224.2, AC005225.1, AC005225.2, AC005225.3, AC005229.4, AC005244.2, AC005253.1, AC005256.1, AC005261.2, AC005262.2,
AC005280.1, AC005288.1, AC005291.1, AC005291.2, AC005304.1, AC005306.1, AC005307.1, AC005323.1, AC005323.2, AC005324.5, AC005329.2, AC005329.3, AC005332.1, AC005332.2, AC005332.3, AC005332.4, AC005332.6, AC005342.1, AC005342.2, AC005355.1, AC005379.1, AC005381.1, AC005383.1, AC005387.2, AC005391.1,
AC005392.3, AC005393.1, AC005394.1, AC005410.2, AC005479.2, AC005480.1, AC005482.1, AC005486.1, AC005519.1, AC005520.3, AC005520.5, AC005523.1, AC005537.1, AC005538.1, AC005540.1, AC005544.1, AC005550.1, AC005562.1, AC005580.1, AC005592.1, AC005597.1, AC005606.1, AC005606.2, AC005609.2, AC005609.4,
AC005609.5, AC005614.1, AC005616.1, AC005618.1, AC005618.2, AC005618.3, AC005625.1, AC005692.1, AC005692.2, AC005695.2, AC005695.3, AC005696.1, AC005696.2, AC005703.1, AC005703.2, AC005722.4, AC005726.1, AC005726.2, AC005726.3, AC005726.5, AC005730.3, AC005736.2, AC005740.4, AC005746.1, AC005746.2,
AC005746.3, AC005753.1, AC005757.1, AC005759.1, AC005774.2, AC005776.2, AC005779.1, AC005779.2, AC005785.1, AC005786.2, AC005789.1, AC005823.2, AC005828.2, AC005828.3, AC005828.4, AC005832.1, AC005837.4, AC005840.2, AC005841.1, AC005845.1, AC005856.1, AC005863.1, AC005871.1, AC005884.2, AC005899.6,
AC005899.8, AC005901.1, AC005906.2, AC005912.2, AC005920.1, AC005920.2, AC005920.3, AC005920.4, AC005921.2, AC005944.1, AC005954.1, AC005954.2, AC005962.1, AC005972.1, AC005972.3, AC005999.1, AC006003.1, AC006017.1, AC006026.3, AC006027.1, AC006033.2, AC006042.1, AC006042.4, AC006055.1, AC006058.1,
AC006058.3, AC006063.1, AC006064.5, AC006065.3, AC006065.4, AC006076.1, AC006111.1, AC006111.2, AC006111.3, AC006115.1, AC006116.10, AC006116.6, AC006116.9, AC006141.1, AC006146.1, AC006148.1, AC006150.1, AC006157.1, AC006159.1, AC006205.1, AC006213.2, AC006213.4, AC006213.5, AC006237.1, AC006238.1,
AC006249.1, AC006262.3, AC006270.1, AC006272.1, AC006296.2, AC006299.1, AC006305.1, AC006305.2, AC006369.2, AC006435.1, AC006435.3, AC006441.1, AC006441.3, AC006441.4, AC006449.2, AC006449.6, AC006450.2, AC006460.1, AC006483.2, AC006487.2, AC006504.1, AC006504.7, AC006511.4, AC006538.3, AC006547.2,
AC006557.3, AC006581.1, AC006581.2, AC006947.1, AC006960.2, AC006960.3, AC006967.2, AC006974.1, AC006974.2, AC007001.1, AC007014.2, AC007029.1, AC007036.1, AC007036.2, AC007038.2, AC007099.2, AC007100.1, AC007114.2, AC007126.1, AC007159.1, AC007193.1, AC007193.2, AC007216.2, AC007221.1, AC007223.1,
AC007228.2, AC007249.1, AC007250.1, AC007272.1, AC007278.2, AC007283.1, AC007285.2, AC007292.2, AC007292.3, AC007298.1, AC007314.1, AC007327.2, AC007333.1, AC007333.2, AC007336.1, AC007336.2, AC007342.1, AC007347.1, AC007349.1, AC007349.2, AC007349.4, AC007370.1, AC007375.3, AC007384.1, AC007389.5,
AC007390.2, AC007403.1, AC007405.2, AC007405.3, AC007406.1, AC007423.1, AC007448.3, AC007463.1, AC007491.1, AC007493.2, AC007495.1, AC007496.1, AC007496.2, AC007513.1, AC007527.1, AC007529.1, AC007540.1, AC007546.1, AC007557.1, AC007557.3, AC007563.2, AC007566.1, AC007598.1, AC007601.2, AC007608.2,
AC007610.2, AC007620.2, AC007620.3, AC007637.1, AC007638.1, AC007639.1, AC007655.1, AC007656.1, AC007656.2, AC007663.3, AC007663.4, AC007673.1, AC007679.1, AC007684.2, AC007686.2, AC007686.3, AC007687.1, AC007728.3, AC007731.3, AC007780.1, AC007786.2, AC007795.1, AC007823.1, AC007834.1, AC007849.1,
AC007861.2, AC007878.1, AC007879.1, AC007879.3, AC007879.4, AC007881.2, AC007881.3, AC007907.1, AC007922.1, AC007922.2, AC007922.3, AC007923.4, AC007938.1, AC007938.3, AC007948.1, AC007950.1, AC007950.2, AC007952.3, AC007952.6, AC007991.2, AC007991.3, AC007996.1, AC007998.4, AC008011.2, AC008026.3,
AC008033.3, AC008035.1, AC008056.1, AC008060.2, AC008060.4, AC008063.2, AC008067.1, AC008079.1, AC008080.2, AC008080.3, AC008083.2, AC008083.3, AC008083.4, AC008088.1, AC008115.1, AC008115.3, AC008115.4, AC008147.1, AC008147.2, AC008149.1, AC008154.1, AC008164.1, AC008250.1, AC008250.2, AC008269.1,
AC008269.2, AC008277.1, AC008280.3, AC008395.1, AC008403.3, AC008406.2, AC008406.3, AC008413.2, AC008415.1, AC008429.3, AC008434.1, AC008438.2, AC008440.3, AC008443.3, AC008443.4, AC008456.1, AC008494.2, AC008494.3, AC008507.2, AC008522.1, AC008525.2, AC008537.2, AC008537.4, AC008543.5, AC008549.2,
AC008551.1, AC008555.3, AC008567.2, AC008569.1, AC008569.2, AC008572.1, AC008592.4, AC008601.1, AC008608.2, AC008622.2, AC008627.1, AC008632.1, AC008635.1, AC008641.1, AC008652.1, AC008655.1, AC008655.2, AC008659.1, AC008662.2, AC008663.1, AC008663.3, AC008667.1, AC008667.3, AC008667.4, AC008676.1,
AC008686.1, AC008687.2, AC008687.3, AC008703.1, AC008705.2, AC008731.1, AC008734.1, AC008734.2, AC008735.1, AC008735.2, AC008735.4, AC008736.2, AC008737.3, AC008738.1, AC008738.2, AC008738.5, AC008738.7, AC008741.1, AC008742.1, AC008743.1, AC008750.5, AC008753.2, AC008760.2, AC008761.1, AC008761.2,
AC008763.1, AC008764.5, AC008764.6, AC008764.7, AC008770.3, AC008799.2, AC008808.1, AC008808.2, AC008825.1, AC008840.1, AC008852.1, AC008870.1, AC008870.3, AC008871.1, AC008875.1, AC008877.1, AC008878.3, AC008883.1, AC008883.2, AC008885.2, AC008894.1, AC008895.1, AC008897.2, AC008897.3, AC008906.2,
AC008914.1, AC008937.1, AC008937.3, AC008940.1, AC008945.1, AC008948.1, AC008957.2, AC008957.3, AC008966.2, AC008972.1, AC008991.1, AC008992.1, AC009032.1, AC009035.1, AC009041.1, AC009041.4, AC009053.2, AC009054.1, AC009061.1, AC009065.1, AC009065.5, AC009065.6, AC009065.7, AC009086.2, AC009088.3,
AC009093.2, AC009093.4, AC009093.6, AC009095.1, AC009097.2, AC009097.3, AC009097.4, AC009102.1, AC009107.1, AC009108.2, AC009108.3, AC009117.2, AC009118.1, AC009118.2, AC009118.3, AC009119.2, AC009120.2, AC009120.5, AC009126.1, AC009127.1, AC009133.2, AC009133.3, AC009133.4, AC009137.1, AC009137.2,
AC009145.3, AC009148.1, AC009152.1, AC009154.1, AC009154.2, AC009159.1, AC009159.2, AC009163.4, AC009163.7, AC009166.1, AC009227.2, AC009228.1, AC009229.1, AC009229.2, AC009237.15, AC009242.1, AC009248.2, AC009262.1, AC009269.4, AC009269.5, AC009271.1, AC009276.1, AC009283.1, AC009292.2, AC009303.3,
AC009309.1, AC009318.3, AC009320.1, AC009365.4, AC009396.2, AC009403.2, AC009407.1, AC009446.1, AC009478.1, AC009480.1, AC009486.1, AC009487.1, AC009487.3, AC009495.1, AC009495.2, AC009495.3, AC009505.1, AC009509.2, AC009509.4, AC009511.1, AC009511.2, AC009522.1, AC009542.1, AC009558.1, AC009558.2,
AC009560.1, AC009570.1, AC009623.2, AC009630.2, AC009630.3, AC009686.1, AC009686.2, AC009716.1, AC009720.1, AC009743.1, AC009754.1, AC009779.5, AC009803.3, AC009804.2, AC009806.1, AC009812.1, AC009812.3, AC009831.1, AC009831.3, AC009852.1, AC009902.3, AC009948.3, AC009950.1, AC009951.5, AC009955.2,
AC009955.3, AC009955.4, AC009961.1, AC009971.1, AC009975.2, AC009988.1, AC009996.1, AC010099.4, AC010105.1, AC010132.1, AC010132.4, AC010139.1, AC010145.1, AC010157.1, AC010163.1, AC010163.2, AC010168.2, AC010183.1, AC010185.1, AC010186.3, AC010196.1, AC010198.1, AC010201.1, AC010201.2, AC010205.1,
AC010223.1, AC010247.2, AC010261.1, AC010266.2, AC010267.1, AC010271.2, AC010273.2, AC010273.3, AC010280.1, AC010280.3, AC010300.1, AC010307.3, AC010319.3, AC010319.4, AC010319.5, AC010320.1, AC010320.3, AC010320.4, AC010325.2, AC010326.3, AC010327.5, AC010333.1, AC010333.3, AC010335.1, AC010336.1,
AC010336.2, AC010336.3, AC010387.1, AC010395.1, AC010401.1, AC010401.2, AC010406.1, AC010422.2, AC010422.4, AC010424.2, AC010445.1, AC010451.1, AC010451.2, AC010463.2, AC010463.3, AC010468.2, AC010485.1, AC010486.2, AC010486.3, AC010487.1, AC010487.3, AC010503.1, AC010503.2, AC010504.1, AC010511.1,
AC010519.1, AC010525.1, AC010528.1, AC010531.3, AC010531.5, AC010531.7, AC010536.2, AC010536.3, AC010542.2, AC010542.4, AC010542.5, AC010547.2, AC010551.1, AC010551.2, AC010551.3, AC010624.2, AC010632.1, AC010634.1, AC010641.1, AC010654.1, AC010680.3, AC010680.4, AC010719.1, AC010722.1, AC010729.2,
AC010733.2, AC010735.1, AC010735.2, AC010745.2, AC010745.3, AC010745.4, AC010761.1, AC010761.2, AC010761.3, AC010761.4, AC010761.5, AC010761.6, AC010768.2, AC010768.4, AC010776.2, AC010776.3, AC010809.3, AC010834.1, AC010834.3, AC010883.1, AC010894.3, AC010907.2, AC010913.1, AC010969.1, AC010969.2,
AC010973.1, AC010973.2, AC010974.1, AC010976.1, AC010980.1, AC010982.1, AC010997.2, AC010997.3, AC010997.5, AC010998.2, AC011005.4, AC011120.1, AC011257.1, AC011287.2, AC011333.1, AC011337.1, AC011352.1, AC011352.3, AC011363.1, AC011369.1, AC011373.1, AC011374.1, AC011374.2, AC011379.1, AC011389.2,
AC011396.1, AC011410.1, AC011442.1, AC011445.1, AC011445.2, AC011450.1, AC011455.1, AC011456.1, AC011461.1, AC011462.2, AC011462.4, AC011465.1, AC011466.1, AC011466.3, AC011468.3, AC011468.5, AC011472.3, AC011473.1, AC011473.3, AC011474.2, AC011474.3, AC011479.2, AC011479.3, AC011481.1, AC011483.1,
AC011484.1, AC011491.3, AC011495.2, AC011495.3, AC011497.1, AC011498.1, AC011498.2, AC011498.3, AC011498.6, AC011500.3, AC011503.2, AC011507.1, AC011509.1, AC011509.2, AC011510.1, AC011511.3, AC011516.1, AC011518.1, AC011586.1, AC011595.1, AC011595.2, AC011601.1, AC011603.3, AC011676.1, AC011676.4,
AC011700.1, AC011726.2, AC011726.3, AC011731.1, AC011747.2, AC011773.1, AC011815.1, AC011815.2, AC011816.2, AC011824.1, AC011825.2, AC011840.2, AC011840.3, AC011840.4, AC011891.2, AC011897.1, AC011899.3, AC011933.2, AC011939.2, AC011939.3, AC011978.2, AC011990.1, AC011995.1, AC011997.1, AC011998.3,
AC012038.1, AC012038.2, AC012055.1, AC012055.2, AC012065.1, AC012065.3, AC012065.4, AC012070.1, AC012073.1, AC012150.1, AC012150.2, AC012157.2, AC012170.2, AC012170.3, AC012178.1, AC012181.1, AC012181.2, AC012184.1, AC012186.2, AC012254.1, AC012254.3, AC012291.2, AC012306.2, AC012307.1, AC012313.7,
AC012313.9, AC012322.1, AC012339.1, AC012355.1, AC012358.1, AC012358.3, AC012360.2, AC012363.2, AC012366.1, AC012368.1, AC012368.2, AC012370.1, AC012404.2, AC012409.1, AC012409.3, AC012409.4, AC012417.1, AC012442.1, AC012442.2, AC012451.1, AC012456.1, AC012456.2, AC012462.2, AC012464.2, AC012464.3,
AC012467.1, AC012467.2, AC012485.1, AC012501.2, AC012506.1, AC012506.2, AC012506.3, AC012507.3, AC012508.1, AC012508.2, AC012513.1, AC012531.1, AC012557.1, AC012557.2, AC012560.1, AC012572.1, AC012574.1, AC012588.1, AC012615.1, AC012615.2, AC012615.4, AC012640.1, AC012640.3, AC012645.4, AC012653.2,
AC012668.1, AC012668.2, AC012676.1, AC012676.3, AC013248.1, AC013286.1, AC013356.2, AC013391.2, AC013391.3, AC013394.1, AC013401.1, AC013403.2, AC013436.1, AC013437.1, AC013451.2, AC013452.2, AC013480.1, AC013509.1, AC013546.1, AC013549.3, AC013549.4, AC013553.3, AC013553.4, AC013564.1, AC013565.3,
AC013640.1, AC013652.2, AC013714.1, AC013724.1, AC013726.1, AC013727.1, AC013731.1, AC013762.1, AC013799.1, AC015468.3, AC015522.1, AC015540.1, AC015563.1, AC015563.2, AC015631.1, AC015660.2, AC015660.3, AC015674.1, AC015688.6, AC015712.1, AC015712.4, AC015712.7, AC015726.1, AC015726.2, AC015727.1,
AC015795.1, AC015802.4, AC015802.5, AC015813.1, AC015813.4, AC015818.2, AC015818.8, AC015819.1, AC015819.2, AC015845.2, AC015849.2, AC015849.3, AC015849.4, AC015871.4, AC015878.2, AC015908.2, AC015909.3, AC015909.4, AC015911.2, AC015911.3, AC015911.5, AC015912.3, AC015917.2, AC015923.1, AC015936.2,
AC015961.1, AC015967.1, AC015977.2, AC016027.1, AC016027.2, AC016027.3, AC016168.1, AC016229.1, AC016229.2, AC016252.1, AC016257.1, AC016382.1, AC016383.1, AC016396.2, AC016405.1, AC016405.2, AC016526.2, AC016526.4, AC016550.1, AC016550.2, AC016556.1, AC016586.1, AC016588.1, AC016590.1, AC016590.2,
AC016687.2, AC016700.3, AC016716.2, AC016717.1, AC016717.2, AC016722.1, AC016722.3, AC016735.1, AC016737.2, AC016738.1, AC016745.2, AC016747.3, AC016751.2, AC016773.1, AC016813.1, AC016822.1, AC016831.1, AC016831.5, AC016876.3, AC016877.3, AC016903.1, AC016907.2, AC016933.1, AC016949.1, AC016993.1,
AC016999.1, AC017002.1, AC017048.2, AC017048.3, AC017071.1, AC017076.1, AC017083.1, AC017083.2, AC017100.1, AC017104.1, AC017104.3, AC017116.1, AC018358.1, AC018359.1, AC018442.2, AC018445.1, AC018450.1, AC018495.1, AC018511.2, AC018521.2, AC018521.3, AC018521.7, AC018529.1, AC018552.2, AC018553.1,
AC018553.2, AC018557.1, AC018557.2, AC018558.1, AC018558.2, AC018558.3, AC018607.1, AC018616.1, AC018638.7, AC018645.3, AC018648.1, AC018653.1, AC018653.3, AC018685.2, AC018690.1, AC018692.1, AC018693.1, AC018695.2, AC018695.4, AC018695.6, AC018716.1, AC018730.1, AC018731.1, AC018742.1, AC018755.1,
AC018761.2, AC018761.3, AC018761.4, AC018766.1, AC018767.3, AC018814.1, AC018832.1, AC018861.2, AC018866.1, AC018878.1, AC018904.2, AC018926.1, AC018926.2, AC018926.3, AC018953.1, AC019080.5, AC019103.1, AC019118.2, AC019130.1, AC019131.1, AC019131.2, AC019183.1, AC019193.2, AC019193.3, AC019197.1,
AC019209.2, AC019209.3, AC019211.1, AC019254.1, AC019254.2, AC019257.2, AC019294.3, AC019349.1, AC020558.1, AC020558.2, AC020559.1, AC020611.2, AC020612.3, AC020651.1, AC020656.1, AC020656.2, AC020658.2, AC020658.4, AC020658.5, AC020659.2, AC020661.2, AC020661.4, AC020663.2, AC020663.3, AC020743.1,
AC020743.2, AC020743.3, AC020765.2, AC020891.1, AC020891.2, AC020891.3, AC020897.1, AC020900.1, AC020905.1, AC020908.1, AC020908.2, AC020909.3, AC020910.5, AC020913.1, AC020913.2, AC020913.3, AC020914.1, AC020922.4, AC020931.1, AC020934.2, AC020978.1, AC020978.3, AC020978.4, AC020978.5, AC020978.6,
AC020980.1, AC021016.3, AC021035.1, AC021087.4, AC021134.1, AC021146.12, AC021188.1, AC021242.3, AC021351.1, AC021382.1, AC021422.1, AC021439.1, AC021483.1, AC021491.1, AC021491.3, AC021491.4, AC021506.1, AC021534.1, AC021549.1, AC021594.1, AC021594.2, AC021613.1, AC021678.2, AC021683.1, AC021713.1,
AC021736.1, AC021739.2, AC021739.5, AC021755.3, AC021785.1, AC021818.1, AC021979.1, AC021979.2, AC022001.2, AC022001.3, AC022007.1, AC022031.1, AC022034.4, AC022079.1, AC022081.1, AC022087.1, AC022098.2, AC022098.4, AC022113.1, AC022140.1, AC022144.1, AC022146.2, AC022148.1, AC022150.3, AC022154.1,
AC022165.1, AC022166.2, AC022167.2, AC022182.1, AC022182.2, AC022188.1, AC022196.1, AC022201.1, AC022201.2, AC022211.1, AC022211.3, AC022296.4, AC022306.3, AC022336.2, AC022364.1, AC022367.1, AC022382.1, AC022392.1, AC022395.1, AC022400.2, AC022405.1, AC022447.1, AC022447.2, AC022447.5, AC022447.6,
AC022447.7, AC022498.1, AC022509.3, AC022509.4, AC022523.1, AC022558.1, AC022558.2, AC022596.2, AC022613.2, AC022613.3, AC022634.2, AC022679.2, AC022706.1, AC022726.1, AC022726.2, AC022730.3, AC022733.2, AC022762.2, AC022778.1, AC022784.2, AC022784.3, AC022784.6, AC022819.1, AC022858.1, AC022874.1,
AC022884.1, AC022893.3, AC022898.2, AC022903.1, AC022915.3, AC022916.1, AC022916.4, AC022929.1, AC022929.2, AC022960.1, AC022966.1, AC022973.4, AC022973.5, AC023034.1, AC023034.2, AC023043.4, AC023051.1, AC023078.1, AC023115.1, AC023128.1, AC023137.1, AC023158.1, AC023194.3, AC023202.1, AC023300.1,
AC023302.1, AC023310.4, AC023347.1, AC023389.1, AC023394.1, AC023403.1, AC023421.2, AC023442.2, AC023442.3, AC023449.2, AC023469.2, AC023481.1, AC023509.3, AC023510.2, AC023511.1, AC023632.5, AC023669.1, AC023669.2, AC023790.2, AC023794.5, AC023794.6, AC023813.3, AC023813.4, AC023824.1, AC023825.2,
AC023830.2, AC023830.3, AC023906.3, AC023908.1, AC023946.1, AC023983.1, AC024028.1, AC024075.1, AC024075.3, AC024084.1, AC024132.2, AC024257.1, AC024257.4, AC024267.5, AC024267.6, AC024270.3, AC024337.2, AC024361.3, AC024451.4, AC024475.1, AC024560.1, AC024560.3, AC024575.1, AC024579.1, AC024581.1,
AC024587.2, AC024592.1, AC024610.2, AC024614.1, AC024614.2, AC024619.1, AC024651.2, AC024681.2, AC024884.2, AC024909.1, AC024933.1, AC024941.1, AC025030.2, AC025031.3, AC025031.4, AC025034.1, AC025048.1, AC025154.1, AC025162.1, AC025162.2, AC025165.5, AC025171.5, AC025176.1, AC025178.1, AC025183.3,
AC025187.1, AC025252.1, AC025253.1, AC025257.1, AC025259.1, AC025262.1, AC025265.3, AC025271.3, AC025271.4, AC025277.1, AC025278.1, AC025280.1, AC025280.2, AC025283.2, AC025287.2, AC025300.1, AC025370.1, AC025423.1, AC025430.1, AC025437.2, AC025437.3, AC025437.4, AC025437.5, AC025442.1, AC025465.1,
AC025465.3, AC025475.1, AC025521.1, AC025566.1, AC025575.1, AC025576.1, AC025576.2, AC025580.3, AC025752.1, AC025754.1, AC025766.1, AC025810.1, AC025811.1, AC025822.2, AC025857.2, AC025871.2, AC025887.1, AC025918.1, AC025946.1, AC025947.1, AC026124.1, AC026124.2, AC026191.1, AC026202.2, AC026202.3,
AC026271.3, AC026316.2, AC026316.3, AC026320.1, AC026333.3, AC026333.4, AC026336.2, AC026347.1, AC026353.1, AC026356.1, AC026356.2, AC026358.1, AC026367.2, AC026367.3, AC026368.1, AC026369.2, AC026391.1, AC026401.1, AC026401.3, AC026458.2, AC026461.3, AC026469.1, AC026470.3, AC026471.1, AC026471.3,
AC026471.4, AC026471.5, AC026474.1, AC026495.1, AC026523.1, AC026583.1, AC026620.1, AC026688.2, AC026691.1, AC026726.1, AC026765.2, AC026770.1, AC026780.1, AC026780.2, AC026782.1, AC026785.2, AC026785.3, AC026786.2, AC026803.1, AC026803.2, AC026950.2, AC026954.3, AC026979.1, AC026992.1, AC027018.1,
AC027031.1, AC027031.2, AC027088.1, AC027088.2, AC027097.2, AC027117.1, AC027228.2, AC027243.1, AC027243.2, AC027277.2, AC027279.1, AC027287.2, AC027290.1, AC027307.1, AC027307.3, AC027315.1, AC027335.1, AC027338.2, AC027373.1, AC027449.1, AC027451.1, AC027514.1, AC027514.2, AC027544.2, AC027575.2,
AC027601.3, AC027601.4, AC027607.1, AC027644.3, AC027682.2, AC027682.3, AC027682.4, AC027682.5, AC027682.6, AC027688.1, AC027688.2, AC027698.1, AC027702.1, AC027779.1, AC027796.1, AC027796.5, AC027801.1, AC027801.3, AC027801.4, AC027804.1, AC032011.1, AC032019.1, AC034102.3, AC034102.6, AC034102.7,
AC034102.8, AC034114.2, AC034154.1, AC034187.1, AC034195.1, AC034198.2, AC034206.1, AC034213.1, AC034223.1, AC034226.1, AC034229.1, AC034229.2, AC034229.3, AC034232.2, AC034234.1, AC034236.3, AC034238.2, AC034238.3, AC034245.1, AC035139.1, AC036101.1, AC036214.2, AC036222.1, AC037450.1, AC037459.3,
AC037486.1, AC037487.2, AC039056.1, AC039056.2, AC040169.3, AC040170.1, AC040174.1, AC040904.1, AC040914.1, AC040934.1, AC040936.1, AC040963.1, AC040977.1, AC044784.1, AC044798.1, AC044798.2, AC044802.2, AC044839.2, AC044839.3, AC044849.1, AC044873.1, AC046143.2, AC046195.2, AC048341.2, AC048382.1,
AC048382.6, AC048383.1, AC048387.1, AC051619.4, AC051619.6, AC051619.7, AC051619.8, AC051649.1, AC053503.4, AC053503.5, AC053513.2, AC055716.3, AC055717.1, AC055717.2, AC055720.1, AC055720.2, AC055736.1, AC055764.2, AC055811.1, AC055811.3, AC055855.1, AC058791.1, AC060234.1, AC060234.3, AC060766.4,
AC060766.6, AC060809.1, AC061709.2, AC061961.1, AC061975.1, AC061975.4, AC061975.7, AC062004.1, AC062015.1, AC062020.1, AC062032.1, AC062039.1, AC063923.2, AC063926.1, AC063943.1, AC063944.3, AC063947.1, AC063962.1, AC063965.1, AC063976.1, AC063977.6, AC064799.2, AC064801.1, AC064805.1, AC064807.2,
AC064807.3, AC064834.1, AC064836.2, AC064836.3, AC064852.1, AC064871.2, AC064874.1, AC066595.1, AC066613.1, AC067747.1, AC067750.1, AC067751.1, AC067817.1, AC067817.2, AC067852.3, AC067930.1, AC067930.3, AC067945.2, AC067956.1, AC067960.1, AC067969.2, AC068014.1, AC068025.1, AC068057.1, AC068058.1,
AC068134.2, AC068135.2, AC068189.1, AC068196.1, AC068205.1, AC068205.2, AC068295.1, AC068385.1, AC068389.1, AC068389.2, AC068389.3, AC068397.1, AC068418.1, AC068418.2, AC068473.2, AC068473.5, AC068483.1, AC068492.1, AC068533.3, AC068580.1, AC068594.1, AC068643.1, AC068672.1, AC068672.3, AC068675.1,
AC068700.1, AC068722.2, AC068724.1, AC068726.1, AC068768.1, AC068790.2, AC068790.4, AC068790.5, AC068790.6, AC068790.7, AC068790.9, AC068792.1, AC068831.6, AC068880.2, AC068888.2, AC068898.1, AC068985.1, AC068987.2, AC068987.3, AC068993.2, AC069023.1, AC069079.1, AC069120.1, AC069148.1, AC069185.1,
AC069209.1, AC069213.1, AC069222.1, AC069234.1, AC069234.2, AC069234.4, AC069234.5, AC069285.2, AC069287.2, AC069307.1, AC069366.2, AC069444.1, AC069503.1, AC069542.2, AC072039.2, AC072062.1, AC073023.1, AC073046.1, AC073050.1, AC073052.2, AC073062.1, AC073094.1, AC073115.1, AC073127.1, AC073133.1,
AC073176.1, AC073218.1, AC073257.1, AC073257.2, AC073263.1, AC073263.2, AC073283.1, AC073283.2, AC073288.1, AC073288.2, AC073311.1, AC073314.1, AC073321.1, AC073323.1, AC073326.1, AC073333.1, AC073342.2, AC073359.2, AC073389.1, AC073389.3, AC073409.1, AC073476.3, AC073476.4, AC073486.1, AC073487.1,
AC073508.3, AC073517.1, AC073525.1, AC073530.1, AC073539.3, AC073569.3, AC073575.2, AC073578.2, AC073610.2, AC073626.1, AC073641.1, AC073651.1, AC073655.1, AC073655.2, AC073657.1, AC073842.1, AC073842.2, AC073848.1, AC073862.1, AC073896.3, AC073896.4, AC073896.5, AC073912.1, AC073912.2, AC073941.1,
AC073957.1, AC073957.2, AC073964.1, AC074011.1, AC074029.3, AC074031.1, AC074032.1, AC074044.1, AC074050.2, AC074050.3, AC074050.4, AC074052.2, AC074099.1, AC074131.1, AC074135.2, AC074138.1, AC074194.1, AC074212.1, AC074237.1, AC074257.1, AC074286.1, AC074327.1, AC074344.2, AC074389.3, AC076968.1,
AC078776.1, AC078778.1, AC078788.2, AC078789.1, AC078795.1, AC078795.2, AC078795.3, AC078802.1, AC078814.1, AC078820.1, AC078828.1, AC078842.1, AC078842.2, AC078846.1, AC078850.2, AC078852.1, AC078852.2, AC078880.1, AC078880.2, AC078880.3, AC078880.4, AC078882.1, AC078883.2, AC078889.1, AC078909.1,
AC078909.2, AC078922.1, AC078929.1, AC078962.1, AC078962.2, AC078962.3, AC078980.1, AC079015.1, AC079031.1, AC079054.1, AC079070.1, AC079075.1, AC079148.1, AC079171.1, AC079174.1, AC079178.1, AC079193.2, AC079203.2, AC079209.2, AC079226.1, AC079298.2, AC079305.1, AC079305.3, AC079313.2, AC079336.1,
AC079336.4, AC079340.1, AC079349.1, AC079352.1, AC079354.2, AC079362.1, AC079380.1, AC079384.1, AC079385.2, AC079385.3, AC079414.1, AC079414.3, AC079447.1, AC079584.1, AC079598.1, AC079600.3, AC079610.1, AC079612.2, AC079684.1, AC079760.1, AC079763.1, AC079766.1, AC079790.1, AC079793.1, AC079799.1,
AC079801.1, AC079834.2, AC079906.1, AC079907.1, AC079915.1, AC079942.1, AC079949.1, AC079949.2, AC079988.1, AC080011.1, AC080013.3, AC080013.5, AC080013.6, AC080038.2, AC080075.1, AC080078.1, AC080129.1, AC080162.1, AC080188.1, AC082651.4, AC083799.1, AC083801.2, AC083806.2, AC083806.3, AC083836.1,
AC083841.2, AC083841.3, AC083843.2, AC083843.3, AC083862.2, AC083864.1, AC083880.1, AC083900.1, AC083906.3, AC083964.1, AC084018.1, AC084018.2, AC084024.1, AC084024.3, AC084030.1, AC084035.1, AC084082.1, AC084116.1, AC084117.1, AC084125.1, AC084125.3, AC084125.4, AC084211.1, AC084262.1, AC084291.1,
AC084346.1, AC084357.2, AC084365.1, AC084398.2, AC084757.2, AC084757.4, AC084781.2, AC084782.1, AC084782.3, AC084809.1, AC084819.1, AC084855.1, AC084864.1, AC084871.1, AC084876.1, AC084879.2, AC087071.2, AC087164.1, AC087190.1, AC087190.3, AC087222.1, AC087235.2, AC087239.1, AC087241.4, AC087257.1,
AC087260.1, AC087276.1, AC087276.2, AC087276.3, AC087277.1, AC087280.2, AC087284.1, AC087286.4, AC087289.1, AC087289.2, AC087289.4, AC087289.5, AC087292.1, AC087301.1, AC087311.2, AC087318.1, AC087362.1, AC087362.2, AC087388.1, AC087392.5, AC087393.2, AC087439.1, AC087439.2, AC087463.4, AC087477.3
